# Hereditary Diffuse Leukoencephalopathy with Spheroids 2

Organism: Rattus norvegicus
Source: Rat Genome Database disease ontology annotations
Evidence codes: ISO sequence orthology

An autosomal dominant neurodegenerative disorder characterized by progressive cognitive and executive dysfunction, psychiatric disturbances, and neurologic symptoms, such as gait abnormalities, paresis, seizures, and rigidity. Caused by heterozygous mutation in the AARS1 gene on chromosome 16q22.

Genes annotated directly (1):
- Aars1 (alanyl-tRNA synthetase 1): ISO from OMIM; ISO from ClinVar PMID:25741868

Identifier: DOID:9008175
Synonyms: HDLS2; hereditary diffuse leukoencephalopathy with spheroids, Swedish type
Parent terms: is a autosomal dominant disease; is a leukodystrophy; is a Leukoencephalopathies
